Pathway: DAP12 signaling
Species: Rattus norvegicus
Database: Reactome, Enrichment Map gene sets
Identifier: R-RNO-2424491.1
Note: members projected from human orthologs

Genes (29):
B2m, Btk, Fyn, Grap2, Grb2, Hras, Klrc1, Klrc2, Klrd1, Klrk1, Kras, Lat, Lck, Lcp2, Nras, Pik3ca, Pik3cb, Pik3r1, Pik3r2, Plcg1, Plcg2, Rac1, Shc1, Sos1, Syk,
Trem2, Tyrobp, Vav2, Vav3
